mmu00590 Arachidonic acid metabolism
Mus musculus, miEAA, miRWalk Pathways mature

microRNAs (6):
mmu-let-7b-5p, mmu-miR-101a-3p, mmu-miR-122-5p, mmu-miR-124-3p, mmu-miR-199a-3p, mmu-miR-9-5p
